Retinal Diseases
Homo sapiens, Harmonizome dataset CTD Gene-Disease Associations

Link: http://ctdbase.org/detail.go?type=disease&acc=MESH:D012164
Set type: disease
Association: gene-disease associations by manual literature curation
Measurement: association by literature curation

Genes (209):
TNF, PDGFB, IFNA2, COL9A1, THY1, SERPINA3, ICAM1, VEGFA, SIRT1, VSX1, MTNR1A, PTPRC, PKD2, HMOX1, OCLN, FZD4, MMP9, NOS2, CHAT, SDCCAG8, VIM, TTPA, IL6, CAT, CASP3,
IL1B, PRL, BCL2, BAX, FAS, DDIT3, CYP3A4, HSPA5, AKT1, BCL2L1, DUSP1, SOD2, RELA, BDNF, EGR1, PTGS2, CCL2, CXCL8, CYP2E1, MAPK8, CSF2, TGFB1, NFKB1, HIF1A, NGF,
SOD1, EDN1, IL10, EIF4EBP1, JUN, PARP1, NOS3, IL4, MAPK1, CASP8, IFNG, DRD2, ATP5F1A, EDNRA, TP53, MAPK14, SERPINE1, CALR, IL1A, CRH, ABCB1, CCND3, EDNRB, GAP43, DRD1,
CEBPB, MAOA, KCNH2, NR3C1, TH, HSPA1A, GSR, FOXO1, CYP1A2, UCP2, CDKN1A, CYP2A6, CTSD, SQSTM1, FOS, CYCS, CYP2D6, FOXO3, NOS1, HSPD1, GSTP1, TRIM63, IL2, MAPK3, SYP,
IGF1, AGT, GSK3B, LEP, BAD, CYP2C19, SPP1, NPPA, PLCG1, TFRC, ALOX12, S100B, CX3CL1, ABCG2, MMP13, F3, COL1A1, XBP1, VCAM1, CXCL10, LCN2, HMGCS1, ATP1A1, NEFH, CCNA2,
CYP1A1, SLC1A2, BECN1, MMP3, SCD, CCND1, ATF3, FN1, GFAP, PLAU, PGK1, IDI1, MBP, NR4A1, CTSL, CYP2C9, STAT6, CCL5, PRKCA, MAP2K1, EGFR, ATP2A2, CXCL2, MMP2, JUNB,
GAPDH, CASP9, RAD51, ITGB1, PPARG, BIRC5, EPO, TLR4, CYBA, NFKBIA, CLU, FASLG, GADD45A, GLRB, TXN, FAM107A, CCR5, IRS1, GAL, FBXO32, ARC, FYN, NPY, CDH1, CD68,
HSPB1, NDRG1, GDNF, SNCA, MYC, CLDN1, CXCR4, EFHD1, PHGDH, GRN, PTGS1, GCLC, IGFBP1, CCL3, BTG2, ATF4, FABP3, ATP5F1B, NR1I2, STAT3, ST13, ACO2, PIK3CA, TF, ADRA1B,
TPI1, CD44, CACNA2D1, GSK3A, HSP90AA1, NFE2L2, MPO, PRKCD, KLF4
